microRNA set: Basal cell carcinoma
Species: Homo sapiens
Database: miEAA, MNDR precursor

microRNAs (526):
hsa-let-7a-1, hsa-let-7a-2, hsa-let-7a-3, hsa-let-7b, hsa-let-7c, hsa-let-7d, hsa-let-7e, hsa-let-7f-1, hsa-let-7f-2, hsa-let-7g, hsa-let-7i, hsa-mir-1-1, hsa-mir-1-2, hsa-mir-100, hsa-mir-101-1, hsa-mir-101-2, hsa-mir-103a-1, hsa-mir-103a-2, hsa-mir-103b-1, hsa-mir-103b-2, hsa-mir-105-1, hsa-mir-105-2, hsa-mir-106a, hsa-mir-106b, hsa-mir-107,
hsa-mir-10a, hsa-mir-10b, hsa-mir-1179, hsa-mir-1181, hsa-mir-1183, hsa-mir-1202, hsa-mir-1207, hsa-mir-122, hsa-mir-1224, hsa-mir-1227, hsa-mir-1228, hsa-mir-1229, hsa-mir-1231, hsa-mir-1233-1, hsa-mir-1233-2, hsa-mir-1234, hsa-mir-124-1, hsa-mir-124-2, hsa-mir-124-3, hsa-mir-1245a, hsa-mir-1245b, hsa-mir-1246, hsa-mir-1249, hsa-mir-1256, hsa-mir-1258,
hsa-mir-125a, hsa-mir-125b-1, hsa-mir-125b-2, hsa-mir-126, hsa-mir-1260a, hsa-mir-1266, hsa-mir-127, hsa-mir-1271, hsa-mir-1273c, hsa-mir-1275, hsa-mir-128-1, hsa-mir-128-2, hsa-mir-1285-1, hsa-mir-1285-2, hsa-mir-1286, hsa-mir-129-1, hsa-mir-129-2, hsa-mir-1290, hsa-mir-1293, hsa-mir-1296, hsa-mir-1297, hsa-mir-1299, hsa-mir-1301, hsa-mir-1302-1, hsa-mir-1302-2,
hsa-mir-1302-3, hsa-mir-1302-4, hsa-mir-1302-5, hsa-mir-1302-6, hsa-mir-1302-7, hsa-mir-1302-8, hsa-mir-1303, hsa-mir-1305, hsa-mir-130a, hsa-mir-130b, hsa-mir-132, hsa-mir-1322, hsa-mir-1323, hsa-mir-133a-1, hsa-mir-133a-2, hsa-mir-134, hsa-mir-135a-1, hsa-mir-135a-2, hsa-mir-135b, hsa-mir-136, hsa-mir-137, hsa-mir-138-1, hsa-mir-138-2, hsa-mir-139, hsa-mir-140,
hsa-mir-141, hsa-mir-142, hsa-mir-143, hsa-mir-144, hsa-mir-145, hsa-mir-1469, hsa-mir-146b, hsa-mir-1471, hsa-mir-147a, hsa-mir-147b, hsa-mir-148a, hsa-mir-148b, hsa-mir-149, hsa-mir-150, hsa-mir-151a, hsa-mir-151b, hsa-mir-152, hsa-mir-153-1, hsa-mir-153-2, hsa-mir-154, hsa-mir-155, hsa-mir-15a, hsa-mir-15b, hsa-mir-16-1, hsa-mir-16-2,
hsa-mir-17, hsa-mir-181a-1, hsa-mir-181a-2, hsa-mir-181b-1, hsa-mir-181b-2, hsa-mir-181c, hsa-mir-181d, hsa-mir-182, hsa-mir-1827, hsa-mir-183, hsa-mir-184, hsa-mir-185, hsa-mir-186, hsa-mir-187, hsa-mir-188, hsa-mir-18a, hsa-mir-18b, hsa-mir-1909, hsa-mir-190a, hsa-mir-190b, hsa-mir-191, hsa-mir-1915, hsa-mir-192, hsa-mir-193a, hsa-mir-193b,
hsa-mir-194-1, hsa-mir-194-2, hsa-mir-195, hsa-mir-196a-1, hsa-mir-196a-2, hsa-mir-196b, hsa-mir-197, hsa-mir-198, hsa-mir-199a-1, hsa-mir-199a-2, hsa-mir-199b, hsa-mir-19a, hsa-mir-19b-1, hsa-mir-19b-2, hsa-mir-200a, hsa-mir-200b, hsa-mir-200c, hsa-mir-202, hsa-mir-203a, hsa-mir-204, hsa-mir-205, hsa-mir-206, hsa-mir-208a, hsa-mir-208b, hsa-mir-20a,
hsa-mir-20b, hsa-mir-21, hsa-mir-210, hsa-mir-211, hsa-mir-2110, hsa-mir-212, hsa-mir-214, hsa-mir-215, hsa-mir-216a, hsa-mir-216b, hsa-mir-217, hsa-mir-218-1, hsa-mir-218-2, hsa-mir-22, hsa-mir-221, hsa-mir-222, hsa-mir-223, hsa-mir-224, hsa-mir-2355, hsa-mir-23a, hsa-mir-23b, hsa-mir-24-1, hsa-mir-24-2, hsa-mir-25, hsa-mir-26a-1,
hsa-mir-26a-2, hsa-mir-26b, hsa-mir-27a, hsa-mir-27b, hsa-mir-28, hsa-mir-2861, hsa-mir-296, hsa-mir-297, hsa-mir-298, hsa-mir-299, hsa-mir-29a, hsa-mir-29b-1, hsa-mir-29b-2, hsa-mir-29c, hsa-mir-300, hsa-mir-301a, hsa-mir-301b, hsa-mir-302a, hsa-mir-302b, hsa-mir-302c, hsa-mir-302d, hsa-mir-302e, hsa-mir-302f, hsa-mir-30a, hsa-mir-30b,
hsa-mir-30c-1, hsa-mir-30c-2, hsa-mir-30d, hsa-mir-30e, hsa-mir-31, hsa-mir-3130-1, hsa-mir-3130-2, hsa-mir-3148, hsa-mir-3151, hsa-mir-3163, hsa-mir-3179-1, hsa-mir-3179-2, hsa-mir-3179-3, hsa-mir-3186, hsa-mir-3196, hsa-mir-32, hsa-mir-320a, hsa-mir-320b-1, hsa-mir-320b-2, hsa-mir-320c-1, hsa-mir-320c-2, hsa-mir-320d-1, hsa-mir-320d-2, hsa-mir-320e, hsa-mir-323a,
hsa-mir-323b, hsa-mir-324, hsa-mir-325, hsa-mir-326, hsa-mir-328, hsa-mir-329-1, hsa-mir-329-2, hsa-mir-330, hsa-mir-331, hsa-mir-335, hsa-mir-337, hsa-mir-338, hsa-mir-339, hsa-mir-33a, hsa-mir-33b, hsa-mir-340, hsa-mir-342, hsa-mir-345, hsa-mir-346, hsa-mir-34a, hsa-mir-34b, hsa-mir-34c, hsa-mir-361, hsa-mir-362, hsa-mir-363,
hsa-mir-365a, hsa-mir-365b, hsa-mir-367, hsa-mir-369, hsa-mir-370, hsa-mir-371a, hsa-mir-372, hsa-mir-373, hsa-mir-374a, hsa-mir-374b, hsa-mir-375, hsa-mir-376a-1, hsa-mir-376a-2, hsa-mir-376b, hsa-mir-376c, hsa-mir-377, hsa-mir-378a, hsa-mir-378b, hsa-mir-378c, hsa-mir-378d-1, hsa-mir-378d-2, hsa-mir-378e, hsa-mir-378h, hsa-mir-378i, hsa-mir-379,
hsa-mir-381, hsa-mir-382, hsa-mir-383, hsa-mir-384, hsa-mir-3940, hsa-mir-409, hsa-mir-410, hsa-mir-411, hsa-mir-421, hsa-mir-422a, hsa-mir-423, hsa-mir-424, hsa-mir-425, hsa-mir-4257, hsa-mir-429, hsa-mir-4306, hsa-mir-431, hsa-mir-432, hsa-mir-433, hsa-mir-448, hsa-mir-449a, hsa-mir-449b, hsa-mir-449c, hsa-mir-450a-1, hsa-mir-450a-2,
hsa-mir-450b, hsa-mir-451a, hsa-mir-451b, hsa-mir-452, hsa-mir-454, hsa-mir-455, hsa-mir-483, hsa-mir-484, hsa-mir-485, hsa-mir-487a, hsa-mir-487b, hsa-mir-488, hsa-mir-489, hsa-mir-490, hsa-mir-491, hsa-mir-492, hsa-mir-493, hsa-mir-494, hsa-mir-495, hsa-mir-497, hsa-mir-498, hsa-mir-499a, hsa-mir-499b, hsa-mir-500a, hsa-mir-500b,
hsa-mir-501, hsa-mir-502, hsa-mir-503, hsa-mir-504, hsa-mir-505, hsa-mir-506, hsa-mir-507, hsa-mir-508, hsa-mir-509-1, hsa-mir-509-2, hsa-mir-509-3, hsa-mir-510, hsa-mir-512-1, hsa-mir-512-2, hsa-mir-513a-1, hsa-mir-513a-2, hsa-mir-513b, hsa-mir-513c, hsa-mir-514a-1, hsa-mir-514a-2, hsa-mir-514a-3, hsa-mir-515-1, hsa-mir-515-2, hsa-mir-516a-1, hsa-mir-516a-2,
hsa-mir-516b-1, hsa-mir-516b-2, hsa-mir-517a, hsa-mir-517c, hsa-mir-518a-1, hsa-mir-518a-2, hsa-mir-518b, hsa-mir-518c, hsa-mir-518e, hsa-mir-518f, hsa-mir-519a-1, hsa-mir-519a-2, hsa-mir-519b, hsa-mir-519c, hsa-mir-519d, hsa-mir-519e, hsa-mir-520a, hsa-mir-520b, hsa-mir-520c, hsa-mir-520d, hsa-mir-520e, hsa-mir-520f, hsa-mir-520g, hsa-mir-520h, hsa-mir-521-1,
hsa-mir-521-2, hsa-mir-522, hsa-mir-523, hsa-mir-524, hsa-mir-525, hsa-mir-526a-1, hsa-mir-526a-2, hsa-mir-526b, hsa-mir-527, hsa-mir-532, hsa-mir-539, hsa-mir-542, hsa-mir-544a, hsa-mir-544b, hsa-mir-548a-1, hsa-mir-548a-2, hsa-mir-548a-3, hsa-mir-548b, hsa-mir-548c, hsa-mir-548d-1, hsa-mir-548d-2, hsa-mir-550a-1, hsa-mir-550a-2, hsa-mir-550a-3, hsa-mir-550b-1,
hsa-mir-550b-2, hsa-mir-551a, hsa-mir-552, hsa-mir-557, hsa-mir-561, hsa-mir-564, hsa-mir-567, hsa-mir-569, hsa-mir-570, hsa-mir-571, hsa-mir-572, hsa-mir-574, hsa-mir-575, hsa-mir-577, hsa-mir-583, hsa-mir-584, hsa-mir-590, hsa-mir-591, hsa-mir-592, hsa-mir-593, hsa-mir-595, hsa-mir-596, hsa-mir-598, hsa-mir-599, hsa-mir-601,
hsa-mir-602, hsa-mir-603, hsa-mir-605, hsa-mir-608, hsa-mir-610, hsa-mir-612, hsa-mir-614, hsa-mir-615, hsa-mir-616, hsa-mir-617, hsa-mir-621, hsa-mir-622, hsa-mir-624, hsa-mir-625, hsa-mir-628, hsa-mir-629, hsa-mir-630, hsa-mir-632, hsa-mir-633, hsa-mir-636, hsa-mir-637, hsa-mir-638, hsa-mir-640, hsa-mir-642a, hsa-mir-642b,
hsa-mir-646, hsa-mir-647, hsa-mir-648, hsa-mir-650, hsa-mir-652, hsa-mir-655, hsa-mir-657, hsa-mir-658, hsa-mir-659, hsa-mir-660, hsa-mir-661, hsa-mir-663a, hsa-mir-663b, hsa-mir-668, hsa-mir-671, hsa-mir-675, hsa-mir-7-1, hsa-mir-7-2, hsa-mir-7-3, hsa-mir-708, hsa-mir-711, hsa-mir-718, hsa-mir-744, hsa-mir-758, hsa-mir-760,
hsa-mir-765, hsa-mir-766, hsa-mir-767, hsa-mir-873, hsa-mir-874, hsa-mir-885, hsa-mir-9-1, hsa-mir-9-2, hsa-mir-9-3, hsa-mir-922, hsa-mir-92a-1, hsa-mir-92a-2, hsa-mir-92b, hsa-mir-93, hsa-mir-933, hsa-mir-938, hsa-mir-941-1, hsa-mir-941-3, hsa-mir-941-4, hsa-mir-942, hsa-mir-944, hsa-mir-95, hsa-mir-96, hsa-mir-98, hsa-mir-99a,
hsa-mir-99b
